Organism: Homo sapiens
Source: Harmonizome
curated annotations of genes with molecular functions

dolichyl pyrophosphate Man9GlcNAc2 alpha-1,3-glucosyltransferase activity: ALG6
  Catalysis of the addition of the first glucose residue to the lipid-linked oligosaccharide precursor for N-linked glycosylation; the transfer of glucose from dolichyl phosphate glucose (Dol-P-Glc) on to the lipid-linked oligosaccharide Man(9)GlcNAc(2)-PP-Dol. (Gene Ontology, GO_0042281)
ryanodine-sensitive calcium-release channel activity: RYR1, RYR2, RYR3
  Catalysis of the transmembrane transfer of a calcium ion by a channel that opens when a ryanodine class ligand has been bound by the channel complex or one of its constituent parts. (Gene Ontology, GO_0005219)
melanin-concentrating hormone receptor binding: PMCH
acylglycerol kinase activity: AGK
  Catalysis of the reaction: ATP + acylglycerol = ADP + acyl-sn-glycerol 3-phosphate. (Gene Ontology, GO_0047620)
CX3C chemokine receptor binding: CCL26, CX3CL1, CX3CR1
anandamide epoxidase activity: CYP2B6, CYP4X1, LOC107987479
gap junction hemi-channel activity: GJA1, GJA3, GJA5, PANX1, PANX2, PANX3
  A wide pore channel activity that enables the transport of a solute across a membrane via a gap junction hemi-channel. Two gap junction hemi-channels coupled together form a complete gap junction. (Gene Ontology, GO_0055077)
dinitrosyl-iron complex binding: GSTP1
  Interacting selectively and non-covalently with a dinitrosyl-iron complex. Nitric oxide (NO) is stored as dinitrosyl-iron complexes, which form spontaneously from Glutathione (GSH), S-nitrosoglutathione, and trace amounts of ferrous ions, or by reaction of iron-sulfur centers with NO. (Gene Ontology, GO_0035731)
N-acylsphingosine galactosyltransferase activity: UGT8
putrescine oxidase activity: AOC1
adenosine 5'-monophosphoramidase activity: FHIT, HINT1, HINT2, HINT3
N-sulfoglucosamine-3-sulfatase activity: ARSG
deaminated glutathione amidase activity: NIT1
Ser-tRNA(Ala) hydrolase activity: AARS1, AARSD1
extracellularly glutamate-gated ion channel activity: GRIK5, SLC1A7
vitamin E binding: AFM, NPC1L1, SEC14L2, TTPA
  Interacting selectively and non-covalently with vitamin E, tocopherol, which includes a series of eight structurally similar compounds. Alpha-tocopherol is the most active form in humans and is a powerful biological antioxidant. (Gene Ontology, GO_0008431)
creatine kinase activity: CKB, CKM, CKMT1A, CKMT2, MAP4K4
  Catalysis of the reaction: ATP + creatine = N-phosphocreatine + ADP + 2 H(+). (Gene Ontology, GO_0004111)
aminoacylase activity: ACY1, ACY3, DARS1
  Catalysis of the reaction: an N-acyl-L-amino acid + H2O = a carboxylate + an L-amino acid. (Gene Ontology, GO_0004046)
adenosylmethionine decarboxylase activity: NPR2
  Catalysis of the reaction: S-adenosyl-L-methionine + H(+) = S-adenosylmethioninamine + CO(2). (Gene Ontology, GO_0004014)
secalciferol 1-monooxygenase activity: CYP27B1
glyoxalase (glycolic acid-forming) activity: PARK7
  Catalysis of the reaction: glyoxal + H2O = glycolic acid. Catalysis occurs in the absence of a cofactor. (Gene Ontology, GO_1990422)
interleukin-8 binding: A2M, CXCR1, CXCR2
  Interacting selectively and non-covalently with interleukin-8. (Gene Ontology, GO_0019959)
N-acetyllactosaminide beta-1,6-N-acetylglucosaminyltransferase activity: GCNT2, GCNT4
  Catalysis of the reaction: UDP-N-acetyl-D-glucosamine + beta-D-galactosyl-1,4-N-acetyl-D-glucosaminyl-R = UDP + N-acetyl-beta-D-glucosaminyl-1,6-beta-D-galactosyl-1,4-N-acetyl-D-glucosaminyl-R. (Gene Ontology, GO_0008109)
dihydronicotinamide riboside quinone reductase activity: NQO2
  Catalysis of the reaction: 1-(beta-D-ribofuranosyl)-1,4-dihydronicotinamide + a quinone = 1-(beta-D-ribofuranosyl)nicotinamide + a hydroquinone. (Gene Ontology, GO_0001512)
3-oxoacyl-[acyl-carrier-protein] reductase (NADPH) activity: CBR4
  Catalysis of the reaction: (3R)-3-hydroxyacyl-[acyl-carrier protein] + NADP+ = 3-oxoacyl-[acyl-carrier protein] + NADPH + H+. (Gene Ontology, GO_0004316)
N6-(1,2-dicarboxyethyl)AMP AMP-lyase (fumarate-forming) activity: ADSL
  Catalysis of the reaction: N6-(1,2-dicarboxyethyl)AMP = fumarate + AMP. (Gene Ontology, GO_0004018)
deoxyribodipyrimidine photo-lyase activity: CRY1, CRY2
  Catalysis of the reaction: cyclobutadipyrimidine (in DNA) = 2 pyrimidine residues (in DNA). This reaction represents the reactivation of irradiated DNA by light. (Gene Ontology, GO_0003904)
interleukin-7 receptor binding: TSLP
  Interacting selectively and non-covalently with the interleukin-7 receptor. (Gene Ontology, GO_0005139)
orotate phosphoribosyltransferase activity: UMPS
  Catalysis of the reaction: orotidine 5'-phosphate + diphosphate = orotate + 5-phospho-alpha-D-ribose 1-diphosphate. (Gene Ontology, GO_0004588)
2-hydroxyacyl-CoA lyase activity: KRTAP11-1

Collection: GO Molecular Function Annotations 2025
